Gene list: PIP2(16:1(9Z)/16:0)
Species: Homo sapiens
Database: Harmonizome dataset HMDB Metabolites of Enzymes
Link: http://www.hmdb.ca/metabolites/HMDB10051
Set type: metabolite
Association: protein-metabolite associations by manual literature curation
Measurement: association by literature curation

Genes (80):
PIGN, CAVIN2, PLCH1, PLSCR5, PLCZ1, PLSCR3, ATP10D, PREX1, ATP8B1, PIGO, PLCB1, PLCG1, PLCD1, PIGL, PIK3CD, PLCG2, PIK3CB, PITPNM2, PITPNB, PIGC, PIGF, PIGQ, PTEN, PIGA, ATP8A2,
PLCD4, ATP10B, PTDSS2, ATP11B, ATP11C, PLCXD3, PIGS, ASAP1, ACAP1, PISD, PIK3CA, ATP8B2, PLSCR2, PLEKHA8, ATP11A, PIGB, PLCH2, TPTE2, ATP8A1, PITPNA, PLCB2, PIP4P1, PIGZ, PIGH, ATP9A,
ATP10A, PLCXD2, PIGG, PIGV, PIGX, PLSCR1, PLCB3, PIK3CG, PIP4P2, ATP8B3, PLTP, PIK3C3, PIGM, PITPNM1, PLCXD1, PLCD3, ATP8B4, PLCE1, PIGW, PITPNM3, INPPL1, PLA1A, PIGU, PIGY, INPP5D,
PLSCR4, PTDSS1, PITPNC1, PIGT, PLCB4
